Organism: Homo sapiens
Source: DisGeNET, all sources
Class: Disease or Syndrome

Score 0.3 or more (1):
- TGFBI (transforming growth factor beta induced)

Score below 0.1, mostly text-mined (10):
APOE, CD19, FN1, GCDH, GSN, HP, IL9, SLBP, MATN4, GUCY2EP

Disease: Lattice corneal dystrophy Type I
UMLS: C1690006
